Set: hantavirus
Species: Homo sapiens
Database: Harmonizome dataset GeneRIF Biological Term Annotations
Set type: biological term
Association: gene-biological term associations from literature-supported statements describing functions of genes
Measurement: association by literature curation

Genes (19):
ITGA2B, KLK1, GZMB, TICAM1, KNG1, TLR3, ISG20, VEGFA, IFNB1, DAXX, TBK1, TRAF3, CASP3, CDH5, ITGB3, SP100, TNF, F12, LGALS3BP
